microRNA set: TCEAL8
Species: Homo sapiens
Database: miEAA, NPInter mature

microRNAs (34):
- hsa-miR-222-3p
- hsa-miR-155-3p
- hsa-miR-610
- hsa-miR-200a-3p
- hsa-miR-556-3p
- hsa-miR-490-3p
- hsa-miR-613
- hsa-miR-4303
- hsa-miR-558
- hsa-miR-4265
- hsa-miR-3118
- hsa-miR-218-1-3p
- hsa-miR-4307
- hsa-miR-190a-5p
- hsa-miR-202-3p
- hsa-miR-567
- hsa-miR-3160-3p
- hsa-miR-219a-1-3p
- hsa-miR-190b-5p
- hsa-miR-4296
- hsa-miR-105-3p
- hsa-miR-590-3p
- hsa-miR-623
- hsa-miR-656-3p
- hsa-miR-1-3p
- hsa-miR-200b-3p
- hsa-miR-4322
- hsa-miR-3145-3p
- hsa-miR-103a-2-5p
- hsa-miR-33a-3p
- hsa-miR-206
- hsa-miR-221-3p
- hsa-miR-154-3p
- hsa-miR-649
